Hypothermia
Homo sapiens, Human Phenotype Ontology gene annotations

Reduced body temperature due to failed thermoregulation.

Identifier: HP:0002045
Synonyms: Abnormally low body temperature
Parent terms: is a Abnormality of temperature regulation
Child terms with annotated genes: Intermittent hypothermia (3)

Genes with this phenotype in their diseases (59):
- DUOX2 (dual oxidase 2): Genetic transient congenital hypothyroidism (ORPHA:226316, very rare); Familial thyroid dyshormonogenesis (ORPHA:95716, occasional)
- PAX8 (paired box 8): hypothyroidism, congenital, nongoitrous, 2 (OMIM:218700)
- DBH (dopamine beta-hydroxylase): Dopamine beta-hydroxylase deficiency (ORPHA:230, occasional)
- CTLA4 (cytotoxic T-lymphocyte associated protein 4): Sézary syndrome (ORPHA:3162, occasional)
- TSPYL1 (TSPY like 1): sudden infant death-dysgenesis of the testes syndrome (OMIM:608800); Sudden infant death-dysgenesis of the testes syndrome (ORPHA:168593, very frequent)
- ATP7A (ATPase copper transporting alpha): Occipital horn syndrome (ORPHA:198, frequent); Menkes disease (OMIM:309400); Menkes disease (ORPHA:565, occasional)
- LHX4 (LIM homeobox 4): Hypothyroidism due to deficient transcription factors involved in pituitary development or function (ORPHA:226307, frequent)
- OTC (ornithine transcarbamylase): Ornithine transcarbamylase deficiency (ORPHA:664, frequent)
- CRELD1 (CRELD disulfide isomerase 1): Jeffries-Lakhani neurodevelopmental syndrome (OMIM:620771, 1/18)
- TG (thyroglobulin): Familial thyroid dyshormonogenesis (ORPHA:95716, occasional)
- BTNL2 (butyrophilin like 2): Sarcoidosis (ORPHA:797, very rare)
- IYD (iodotyrosine deiodinase): Familial thyroid dyshormonogenesis (ORPHA:95716, occasional)
- MT-TK (mitochondrially encoded tRNA lysine): Mitochondrial DNA-associated Leigh syndrome (ORPHA:255210, occasional)
- MT-TW (mitochondrially encoded tRNA tryptophan): Mitochondrial DNA-associated Leigh syndrome (ORPHA:255210, occasional)
- SUCLG1 (succinate-CoA ligase GDP/ADP-forming subunit alpha): mitochondrial DNA depletion syndrome 9 (OMIM:245400, 3/3); Fatal infantile lactic acidosis with methylmalonic aciduria (ORPHA:17, occasional)
- HLA-DRB1 (major histocompatibility complex, class II, DR beta 1): Sarcoidosis (ORPHA:797, very rare)
- SCN11A (sodium voltage-gated channel alpha subunit 11): Primary erythromelalgia (ORPHA:90026, occasional)
- NAGS (N-acetylglutamate synthase): hyperammonemia due to N-acetylglutamate synthase deficiency (OMIM:237310, 1/3)
- COQ9 (coenzyme Q9): encephalopathy-hypertrophic cardiomyopathy-renal tubular disease syndrome (OMIM:614654, 1/1)
- ACADSB (acyl-CoA dehydrogenase short/branched chain): 2-methylbutyryl-CoA dehydrogenase deficiency (OMIM:610006)
- SLC52A1 (solute carrier family 52 member 1): ariboflavinosis (OMIM:615026, 1/1)
- SCN9A (sodium voltage-gated channel alpha subunit 9): Primary erythromelalgia (ORPHA:90026, occasional)
- SLC5A5 (solute carrier family 5 member 5): Familial thyroid dyshormonogenesis (ORPHA:95716, occasional)
- DGUOK (deoxyguanosine kinase): mitochondrial DNA depletion syndrome 3 (hepatocerebral type) (OMIM:251880)
- CACNA1C (calcium voltage-gated channel subunit alpha1 C): Timothy syndrome (OMIM:601005, 5/17)
- CD28 (CD28 molecule): Sézary syndrome (ORPHA:3162, occasional)
- MT-ND6 (mitochondrially encoded NADH dehydrogenase 6): Mitochondrial DNA-associated Leigh syndrome (ORPHA:255210, occasional)
- LHX3 (LIM homeobox 3): Hypothyroidism due to deficient transcription factors involved in pituitary development or function (ORPHA:226307, frequent)
- COA6 (cytochrome c oxidase assembly factor 6): cardioencephalomyopathy, fatal infantile, due to cytochrome c oxidase deficiency 4 (OMIM:616501, 1/1)
- MMACHC (metabolism of cobalamin associated C): Methylmalonic acidemia with homocystinuria, type cblC (ORPHA:79282, occasional)
- PROP1 (PROP paired-like homeobox 1): Hypothyroidism due to deficient transcription factors involved in pituitary development or function (ORPHA:226307, frequent)
- TSHB (thyroid stimulating hormone subunit beta): Isolated thyroid-stimulating hormone deficiency (ORPHA:90674, frequent)
- TBCK (TBC1 domain containing kinase): TBCK-related encephalopathy-severe hypotonia-craniofacial dysmorphism syndrome (ORPHA:488632, occasional)
- LMNB1 (lamin B1): Adult-onset autosomal dominant leukodystrophy (ORPHA:99027, occasional)
- TNFRSF1B (TNF receptor superfamily member 1B): Sézary syndrome (ORPHA:3162, occasional)
- SCN10A (sodium voltage-gated channel alpha subunit 10): Primary erythromelalgia (ORPHA:90026, occasional)
- HMGCL (3-hydroxy-3-methylglutaryl-CoA lyase): 3-hydroxy-3-methylglutaric aciduria (ORPHA:20, very rare)
- MICOS13 (mitochondrial contact site and cristae organizing system subunit 13): combined oxidative phosphorylation deficiency 37 (OMIM:618329, 2/2)
- MT-TV (mitochondrially encoded tRNA valine): Mitochondrial DNA-associated Leigh syndrome (ORPHA:255210, occasional)
- ACADVL (acyl-CoA dehydrogenase very long chain): Very long chain acyl-CoA dehydrogenase deficiency (ORPHA:26793, occasional)
- HESX1 (HESX homeobox 1): Hypothyroidism due to deficient transcription factors involved in pituitary development or function (ORPHA:226307, frequent)
- KDM6B (lysine demethylase 6B): neurodevelopmental disorder with coarse facies and mild distal skeletal abnormalities (OMIM:618505, 1/1)
- MT-ND5 (mitochondrially encoded NADH dehydrogenase 5): Mitochondrial DNA-associated Leigh syndrome (ORPHA:255210, occasional)
- TPO (thyroid peroxidase): Familial thyroid dyshormonogenesis (ORPHA:95716, occasional)
- GABRA2 (gamma-aminobutyric acid type A receptor subunit alpha2): developmental and epileptic encephalopathy, 78 (OMIM:618557, 1/1)
- NTRK1 (neurotrophic receptor tyrosine kinase 1): Hereditary sensory and autonomic neuropathy type 4 (ORPHA:642, very rare)
- MT-ND4 (mitochondrially encoded NADH dehydrogenase 4): Mitochondrial DNA-associated Leigh syndrome (ORPHA:255210, occasional)
- IVD (isovaleryl-CoA dehydrogenase): Isovaleric acidemia (ORPHA:33, occasional)
- MT-TL1 (mitochondrially encoded tRNA leucine 1 (UUA/G)): Mitochondrial DNA-associated Leigh syndrome (ORPHA:255210, occasional)
- UQCRFS1 (ubiquinol-cytochrome c reductase, Rieske iron-sulfur polypeptide 1): mitochondrial complex III deficiency, nuclear type 10 (OMIM:618775, 1/1)
- MT-ATP6 (mitochondrially encoded ATP synthase 6): Mitochondrial DNA-associated Leigh syndrome (ORPHA:255210, occasional)
- TSHR (thyroid stimulating hormone receptor): Hypothyroidism due to TSH receptor mutations (ORPHA:90673, very rare)
- POU1F1 (POU class 1 homeobox 1): Hypothyroidism due to deficient transcription factors involved in pituitary development or function (ORPHA:226307, frequent)
- MT-ND2 (mitochondrially encoded NADH dehydrogenase 2): Mitochondrial DNA-associated Leigh syndrome (ORPHA:255210, occasional)
- MT-ND1 (mitochondrially encoded NADH dehydrogenase 1): Mitochondrial DNA-associated Leigh syndrome (ORPHA:255210, occasional)
- MT-ND3 (mitochondrially encoded NADH dehydrogenase 3): Mitochondrial DNA-associated Leigh syndrome (ORPHA:255210, occasional)
- BRAT1 (BRCA1 associated ATM activator 1): neonatal-onset encephalopathy with rigidity and seizures (OMIM:614498, 4/4)
- DUOXA2 (dual oxidase maturation factor 2): Familial thyroid dyshormonogenesis (ORPHA:95716, occasional)
- SLC25A20 (solute carrier family 25 member 20): Carnitine-acylcarnitine translocase deficiency (ORPHA:159, occasional)

Further genes annotated to more specific terms (1):
DDC
